Organism: Homo sapiens
Source: Harmonizome dataset GWASdb SNP-Phenotype Associations
Set type: phenotype
Association: gene-phenotype associations by manual GWAS curation
Measurement: genetic association by data aggregation from genome-wide association and other genetic association studies

Genes (164):
HLA-DQA1, HBB, PLA2R1, CPS1, OR51F1, OR51B5, PSMB8, ABO, MAP3K15, AGXT2, SFI1, ATP2B4, CFH, UMOD, MYH9, ATXN2, SHROOM3, NAT8, HORMAD2, ALMS1P1, RNF185, LIMK2, PDE3A, ENOX1, MED23,
SLC34A1, LARGE1, GPC5, CDH13, GCKR, CHN2, SASH1, POMGNT2, ZNF804A, GRIK2, PVT1, CARS1, SORBS1, DDC, NR1I2, OR51E2, ELMO1, MAST2, SLC24A3, DIS3L2, MTHFD1L, PLXNA4, UNC5C, CNNM1, PRKN,
ADAM23, PLEKHA6, TSBP1, LOC100132891, FAM53B, PCNT, LOC100294145, TBC1D14, SMYD3, PDE5A, FGD4, HSPA4L, ABCC4, PRRC2A, DNAH7, CIAPIN1, RETREG1, SLC35F3, STON2, MAML2, TTC21A, WWOX, KCNN2, MTMR10, MEIS1,
MED27, P3H2, HNMT, ZDHHC21, MARCHF11, NCALD, POLR2C, CLYBL, TSHZ2, STAC, ISM1, IL12RB1, DNAH11, SLC14A2, CD48, NTN1, HNRNPUL1, HIVEP2, FGF12, OR2L13, MAP3K5, HPS1, OR13D1, MYO5B, SMIM23,
PRKCH, TMEM63C, NRXN1, CHST11, LOC645513, EPAS1, GABRG3, RNF17, ZNF202, GAP43, DLG2, LRRTM4, LOC284661, LOC648987, KCNMA1, NRXN3, NEGR1, RYR2, ZNF329, PHACTR1, FABP2, HIVEP3, ZMIZ1, FAM110B, OPCML,
LOC400927, LINC01587, PEX7, DCLK1, CERS6, LRRC4C, EPS15L1, AHCYL2, DEPTOR, RPH3A, MAPRE2, PKD1L2, MS4A4A, SEMA3A, KRT2, HACE1, DPP10, TMEM196, BID, MMS22L, NPSR1, FARP2, SV2C, CST9, PRKAG2,
SLC7A9, YPEL1, DAB2, THBS4, TMPO, BMPR1B, TFDP2, NFE2, ITGA1, VWF, COL5A1, COL4A1, GRHL2, BMP5

Set: abnormality of the urinary system physiology
Link: http://jjwanglab.org/gwasdb/gwasdb2/gwasdb2/go_trait/HP:0011277
